11-beta-hydroxysteroid dehydrogenase (NADP+) activity
Danio rerio, Gene Ontology annotations

Catalysis of the reaction: an 11-beta-hydroxysteroid + NADP+ = an 11-oxosteroid + NADPH + H+.

Identifier: GO:0070524
Parent terms: is a steroid dehydrogenase activity, acting on the CH-OH group of donors, NAD or NADP as acceptor
Child terms with annotated genes: cortisol dehydrogenase (NADP+) activity (1)
Aspect: molecular function
Evidence codes: ISS sequence or structural similarity

Genes annotated directly (1):
- hsd11b2 (hydroxysteroid 11-beta dehydrogenase 2): enables, ISS PMID:15358559

Further genes annotated to more specific terms (1):
hsd11b1la
